Organism: Dictyostelium discoideum
Source: Gene Ontology annotations
Aspect: molecular function
Evidence codes: IEA electronic annotation

Genes annotated directly (1):
- DDB_G0270028 (aldehyde dehydrogenase): enables, IEA

GO term: glyceraldehyde-3-phosphate dehydrogenase (NADP+) (non-phosphorylating) activity
Catalysis of the reaction: D-glyceraldehyde 3-phosphate + H2O + NADP+ = 3-phospho-D-glycerate + 2 H+ + NADPH.
Identifier: GO:0008886
Synonyms: D-glyceraldehyde-3-phosphate:NADP+ oxidoreductase activity; glyceraldehyde 3-phosphate dehydrogenase (NADP); glyceraldehyde-3-phosphate dehydrogenase (NADP); glyceraldehyde-3-phosphate:NADP reductase activity; NADP-glyceraldehyde-3-phosphate dehydrogenase activity; nonphosphorylating glyceraldehyde-3-phosphate dehydrogenase activity
Parent terms: is a aldehyde dehydrogenase (NADP+) activity; is a glyceraldehyde-3-phosphate dehydrogenase (non-phosphorylating, [NAD(P)+] ) activity
